Organism: Rattus norvegicus
Source: Alliance of Genome Resources disease annotations
Evidence codes: IEA electronic annotation

Associated genes (1):
- Aldh7a1 (aldehyde dehydrogenase 7 family, member A1): implicated via orthology, IEA based on ALDH7A1 (Hsa)

Disease: early-onset vitamin B6-dependent epilepsy 4
A pyridoxine-dependent epilepsy that has material basis in homozygous or compound heterozygous mutation in the ALDH7A1 gene on chromosome 5q23.2.
Identifier: DOID:0070519
Synonyms: AASA dehydrogenase deficiency; antiquitin deficiency; EPEO4; EPILEPSY, EARLY-ONSET, 4, VITAMIN B6-DEPENDENT; PDE-ALDH7A1
Parent terms: is a pyridoxine-dependent epilepsy
